# granular corneal dystrophy 1

Organism: Caenorhabditis elegans
Source: Alliance of Genome Resources disease annotations
Evidence codes: IEA electronic annotation

A granular corneal dystrophy that is characterized by recurrent erosions and gray crumb-like opacification located in the cornea, proteinaceous rock candy-like deposits in the anterior stroma and subepithelium, and progressive vision loss later in life as deposits move into the central vision, and has material basis in autosomal dominant inheritance of heterozygous mutation of transforming growth factor beta-induced gene located in chromosome 5q31.1, which encodes keratoepithelin. Abnormalities lead to increased protein deposition and disruption of the corneal surface.

Associated genes (1):
- F26E4.7 (FAS1 domain-containing protein): implicated via orthology, IEA based on TGFBI (Hsa)

Identifier: DOID:0080530
Synonyms: CDGG1; corneal dystrophy granular type; Corneal dystrophy punctate or nodular; GCD1; Granular Corneal Dystrophy, Type I; Groenouw type I corneal dystrophy
Parent terms: is a granular corneal dystrophy
